NR2C2 (nuclear receptor subfamily 2 group C member 2)
Homo sapiens, ChEA3 tissue library, breast

Content: genes co-expressed with the factor in samples of this tissue

Co-expressed genes (300):
SMG1, PHC3, RBM12B, ELK4, USP34, ZNF507, ASH1L, CEP192, BIRC6, SMG1P3, UBN2, ALMS1, PRR14L, MDM4, INO80D, MDN1, KMT2A, RP11-274B21.1, ZBTB37, HELZ, VPS13A, MGA, TAF1, LATS1, CCDC14,
ZC3H11A, MCM9, WDFY3, NFAT5, TRRAP, HERC1, RBM33, WASH5P, TAS2R3, NSD1, DGKH, PFN1P2, GEN1, N4BP2L2, THADA, RNF169, CCNT2, DDX17, ZNF460, PTAR1, ZNF621, OGT, REV3L, NOTCH2NLA, POGZ,
VPS13D, ZBED6, DMXL2, HNRNPH1, ZNF207, ASXL2, RNF213, PAXBP1, ZKSCAN8, GPATCH2L, USF3, CLOCK, PIKFYVE, ZNF518A, ABI2, SMG1P1, HUWE1, CEP350, ATAD2B, TAS2R64P, SYNE2, ZNF451, AKAP11, RIF1, TAOK1,
CPSF6, ATR, PSMD10P1, UBR4, ATXN7, AC092881.1, DICER1, RP11-1023L17.1, SMCHD1, REV1, ATG2B, NHLRC2, CRYZP1, DMTF1, BTAF1, JRK, RICTOR, MAP3K2, AGO2, BRWD1, ZNF318, ZNF33A, ERCC6L2, MON2, TBC1D5,
VPS13B, PUM2, TMEM14EP, BMS1P2, KMT2D, TAS2R13, BMS1P1, RAB11FIP1P1, MTX3, CLDN20, FNIP1, RBSN, DMXL1, SP1, PTBP2, ANKRD61, PHF3, TSC1, TASOR2, NAA25, LRIG2, SLC25A36, MYSM1, ATF7IP, SHPRH,
ZZZ3, TRAPPC10, HELLS, SETD5, XRN1, ARID2, INTS6, ZNF594, UBR3, ZNF514, SPICE1, RP11-506H20.2, CREB1, ENOSF1, SENP6, ZXDC, PURB, RANBP2, ZNF736, CREBZF, PFN1P8, DYRK1A, ZMYM2, XPO4, OTUD4,
TRPM7, SCAF8, ZNF107, CHD2, TIGD1, MACF1, ZDHHC23, BLTP1, RLIM, SMG1P4, MED13, NAPEPLD, SFPQ, ZNF292, FRYL, HIVEP1, SHANK2, POLG2, SETX, ICE1, ZDHHC21, ZNF407, TMEM161B, ZKSCAN1, PATJ,
DIDO1, DIP2A, TULP4, LRRC37A4P, DNAJC13, RP11-39E3.5, DENND11, UBR5, USP37, USP24, HECTD1, NF1, PTPN4, TRIP12, RALGAPA1, XPO1, ZNF510, MIB1, TAS2R30, ZFP62, MTND4P15, TICRR, DNAH14, RP11-488L18.4, DOP1A,
YLPM1, WDR27, PAXIP1, BCLAF1, LTN1, CDK13, ZNF623, GTF2I, TAS2R19, SETDB1, LIMD1, RP11-504P24.3, HEATR5B, MKLN1, DCAF16, ZFYVE16, RBAK, B3GALT2, RBM12, ZNF33B, LRBA, NBPF10, LARP4B, CHD6, VPS13C,
SP3, ZNG1A, MRTFB, CNOT1, OTUD3, NBPF19, SF3B1, HNRNPU, CLASP2, ZNF789, RP11-410L14.1, PANK3, ARFGEF2, FCF1P5, PHLPP2, NBPF1, USP6NL, ATM, BRCA2, SOS1, TRIM52, TET2, SLF2, RGPD6, RP11-351O1.4,
HACE1, RBM15, CCDC93, AFF4, RBM39, NUP210, RP11-553D4.2, RANBP17, GK5, AP1G1, KRR1P1, RP11-317B17.4, SCAF11, ZNF84, ZNF780B, DDI2, NPIPB4, TARBP1, DDX3P1, HAPSTR1, TAS2R50, HIPK1, STX17, RP11-473O4.1, PDXDC2P,
AC024560.3, ZMYM4, NIPBL, QSER1, SIX4, RP11-95J11.1, ZNF160, RP11-767L7.1, DDX6, ARID1B, FOXJ3, PEX1, LRRC37A2, USP45, SPDYE16, PARGP1, STAG1, PRKDC, NDUFS1, EIF2AK2, CELF1, SOCS4, TPR, TOP2B, POLQ
